Organism: Homo sapiens
Source: Harmonizome dataset CTD Gene-Chemical Interactions
Set type: chemical
Association: gene-chemical associations by manual literature curation
Measurement: association by literature curation

Genes (129):
JUN RELA SRC BECN1 BCL2L1 CYP11A1 TIA1 CTSB HMOX1 SPTAN1 PNPLA6 GCLC CASP9 FGF2 ESR1 EDNRA PARP1 PLA2G4A EDN1 AHR IL10 ADAM9 BNIP3 BAX ATF3
PTEN EIF2AK3 CDKN1A FAS PTGS2 EDNRB G6PD TIMP1 IFI6 TGFB1 SORT1 CASP7 PA2G4 MAPK3 CAT PRKCD RBL1 GCLM IL17A AQP4 LHB NFKBIA ICAM1 NFKB1 CYP2A6
TNFSF10 SESN2 TJP1 GDF15 CCND1 CYP1A1 EGF ARNT MCL1 PNPLA2 TNFSF11 MYLK PRKCE DNMT3A LGALS3 BID MYC IL6 AKT1 TNFRSF10A CYP1B1 NFE2L2 MAP2K1 DIO2 ALPI
CASP8 CYP2E1 MTF1 ERBB2 FASLG IFNG EIF2S1 RET CXCL8 MAPK1 IL5 BCL2 MMP1 CSF2 TIMM17A NOS2 CYP19A1 IFNA2 RB1 ATF4 NR3C1 CSF1 NGF REN POMC
HIF1A AKR1C3 SOD2 AOC1 TP53 TNFRSF10B HSPA5 TAC1 TP63 TYR PMAIP1 MAPK14 CCN1 EIF2A FOS CASP3 RHOB VCAM1 GRM5 TNF SLC2A5 CKB CFLAR PCNA DIO3
DNASE1L3 IGF1 IL1B F2

Gene list: Cycloheximide
A piperidine antibiotic that has formula C15H23NO4. (Chemical Entities of Biological Interest Ontology, CHEBI_27641)
Link: http://ctdbase.org/detail.go?type=chem&acc=D003513
